Organism: Mus musculus
Source: Enrichr library SILAC Phosphoproteomics
Set type: proteins whose phosphorylation changes after a perturbation
Resource: http://amp.pharm.mssm.edu/lib/keacommandline.jsp

Genes (101):
Aak1, Abcf1, Abl2, Aff1, Aff4, Als2, Ap2m1, Apobec1, Arfgef1, Azi2, Bckdha, Bmp2k, Btk, Camk2g, Ccnt2, CDC2, Cdc42bpb, Cdk16, Cdk17, Cdk18, Cdk2, Cetn2, Cilk1, Cldn11, Clk1,
Clk2, Csf1r, Edc4, Ell2, Eps15l1, Fer, Fgr, Gak, Gys1, Ikbkb, Ikbke, Incenp, KIAA0528, Kif18b, Lrrk2, Map2k5, Map3k1, Map3k20, Map3k3, Map4k1, Mark2, Mark3, Mavs, Med13l, Melk,
Mid1ip1, Mief1, Mllt1, Nek1, Nek2, Nek9, Nudt5, Nuf2, Nup93, Nup98, Pak4, Parvb, Pdxdc1, Pgrmc2, Phkb, Pik3c2a, Pip5k1b, Pkn1, Prkaca, Prkacb, Prkag2, Prkce, Prkch, Prkd2, Prkd3,
Ptk2b, Rab6a, Rassf2, Rbm25, Ripk2, RP23-81D2.2-003, Rps27, Rps6ka1, Rps6ka4, Rptor, Sack1g, SFRS10, Sik2, Slc16a1, Snapin, Stx4a, Tank, Tbk1, Tlk2, Tns3, Tram1, Trrap, Ttk, Ubap2l, Ulk3,
Vps50

Gene list: up HS 3min LPS vs ctrl RAW264.7 macrophage (Mouse) [20222745]
Study: PMID:20222745
